PAX1 (paired box 1)
Homo sapiens, ChEA3 tissue library, pancreas

Content: genes co-expressed with the factor in samples of this tissue

Co-expressed genes (300):
MIR9-1HG, PPIAL4G, ZNF333, ERVFRD-1, CALN1, TBR1, FAM110D, SRGAP2B, PGBD4, MYADML, SALL3, AICDA, INTS6, CNDP1, CDKL1, SULT1A1, CNR2, MYO3B, SLC35G3, RP5-994D16.11, RP11-93O17.2, ALG14, RP11-358L22.2, GPLD1, IBA57,
TMEM239, PPIL6, ZNF284, TRIM72, KIAA1210, SCRG1, ARIH1, SCUBE1, CELF5, GDPGP1, RNASEH2B, MS4A10, CRB1, MARVELD2, EFR3B, TEX56P, RP11-350G24.2, KLLN, EMX2, CD3G, GAN, GRM3, RPL7AP69, RP11-638L3.4, ZNF66,
GCM1, LMO3, RPGRIP1, BRD7P1, RPS2P45, HTATSF1P1, AC091493.1, PRAMEF17, SLC25A48, AC008686.1, RP11-266E8.2, VN1R8P, BCDIN3D, VEZF1P1, RP11-159K7.1, RP11-66N5.2, RP11-534I8.1, RP11-451G4.2, FAM76A, KRTAP5-4, MTHFD2P1, RP11-113I24.1, FARSBP1, CTD-2062F14.2, GPR85,
RP5-928E24.4, PXYLP1, RP11-480O10.2, RP11-329N22.2, RP11-21G15.1, OR7E148P, RP5-964H19.2, RP11-531F16.3, HMGN1P14, SEC63P2, RPS3AP46, RP11-1217F2.22, ERBB4, CCNDBP1, PPP1R12BP1, RHD, AC004386.4, UBE2HP1, GBP1P1, CDY7P, AC025263.3, LARP1BP1, CTD-2299E8.1, FGF8, PPM1N,
RP3-455H14.1, GNAQP1, OR7E55P, OTUD4P1, AK6P2, UBTFL11, PSMC1P3, RP6-159A1.2, MYOG, MTATP8P2, RPS5P7, RP11-307L3.2, KIAA0825, PDGFA, ZNF736P11Y, LYPD4, OR8B5P, RPL22P18, RP11-628J14.1, RP11-382J24.2, RP11-43P5.1, OR7E21P, CTAGE12P, OR2H2, CTD-3233P19.8,
CYCSP35, DNAJB5P1, RP13-383K5.4, CFAP251, RP11-472B18.1, RP11-420K14.1, TSPY5P, RP11-703I16.3, ABC7-42418200C9.1, RP11-104C4.6, UBTFL9, OR7E35P, SDAD1P2, SEC14L3, CT55, IMPDH1P6, MTND4P13, ZNF72BP, AC090453.1, RP11-548N1.1, MSX1, NIFKP4, CACNG2, GSTA9P, RPL23AP19,
UBE2NL, DASS-23B5.1, NDUFB4P2, IFNL3P1, DCUN1D3, RPL6P21, TPT1P12, SYCP3, MTND1P14, KB-1980E6.2, MARK2P8, PCNX2, TTC39C, ADRB1, ENO4, RP4-775C13.1, RP11-532L16.1, ERHP1, CDC42SE1, RPS20P35, LGI1, CIBAR1P1, RP11-883G10.1, RP11-364M6.1, CSF2RA,
RP11-309P22.1, EYA1, RP1-292B18.1, OPRK1, MTND5P21, WIF1, RP11-503N18.5, CMB9-14B22.1, MTND2P40, ZNF92P2, SLC13A1, PPARA, PPP1R2B, SDHCP4, RP11-354K4.1, ZNF688, RP11-342F17.2, RP11-494M8.1, HMGB3P5, FUCA1P1, HNRNPA1P47, DLX6, SHLD2P2, RP3-341D10.1, ZNF285,
RGSL1, AC073264.10, TPT1P11, KXD1, TUBB4BP7, NPM1P14, CTD-2538A21.1, RPS3AP5, AC073055.2, AC010733.5, AC083899.1, RP11-347H15.2, ZNF723, AC017078.1, GTF2IRD2P1, CD47, H2BC26, RPL7P36, NT5C3AP1, SHCBP1L, NPM1P11, MTRNR2L4, MS4A2, DR1, PCDHB1,
SERAC1, YWHAQP7, DDX6P2, TPM4P1, AC004938.5, RPS6P21, RHOXF2B, RP4-673D20.6, RP11-473P24.2, SPMIP2, CCDC148, C10orf67, TNIP3, SERBP1P1, IL5RA, AKAP17BP, SVIL2P, HNRNPA1P28, CCNL2P1, RPL23AP48, FGF18, WNT3, ELAVL3, EIF2S2P5, SENP2,
FBXO48, RP4-791C19.1, KLHL34, RP11-383G6.4, STAR, RAD51AP1P1, LILRA5, FOXG1, RP11-792A8.3, RP1-34L19.1, ZNF578, RP11-163G10.2, AC002429.5, TDRD12, RP11-349N19.2, RP11-474L11.5, RP11-608O8.2, SLC60A2P1, YWHAZP3, USF1, ZNF733P, ZNF268, ZNF849P, RP11-694O4.1, SDC3,
OFD1P17, BCORP1, NAP1L1P2, RPL7AP64, RP11-256K7.1, RPL4P1, ZNF519P3, RP11-466F5.9, PSG2, WSCD1, ST13P3, AC015688.3, TMPRSS11B, PIAS2, HNRNPA1P23, RP11-362F19.2, LLNLF-187D8.1, BAG4, PMS2P5, RP11-112N23.1, PRSS3P1, BROX, RP11-613H2.2, PGK1P2, TUBBP2
